GO term: opsin binding
Species: Rattus norvegicus
Database: Gene Ontology annotations
Description: Binding to an opsin, any of a group of hydrophobic, integral membrane glycoproteins located primarily in the disc membrane of rods or cones, involved in photoreception.
Identifier: GO:0002046
Parent terms: is a protein binding
Aspect: molecular function
Evidence codes: IEA electronic annotation; ISO sequence orthology

Genes annotated directly (5):
- Prcd (photoreceptor disc component): enables, ISO
- Sag (S-antigen visual arrestin): enables, IEA; ISO
- Arr3 (arrestin 3): enables, ISO
- Sptbn5 (spectrin, beta, non-erythrocytic 5): enables, IEA; ISO
- Ift20 (intraflagellar transport 20): enables, IEA; ISO
